# mitochondrial pyruvate dehydrogenase (lipoamide) phosphatase complex

Organism: Bos taurus
Source: Gene Ontology annotations
Aspect: cellular component
Evidence codes: IDA direct assay

A mitochondrial complex of a regulatory and catalytic subunit that catalyzes the dephosphorylation and concomitant reactivation of the alpha subunit of the E1 component of the pyruvate dehydrogenase complex. An example of this component is found in Mus musculus.

Genes annotated directly (2):
- PDP1 (pyruvate dehydrogenase phosphatase catalytic subunit 1): part of, IDA PMID:6293549
- PDPR (pyruvate dehydrogenase phosphatase regulatory subunit): part of, IDA PMID:6293549

Identifier: GO:0019910
Parent terms: is a pyruvate dehydrogenase (lipoamide) phosphatase complex; is a mitochondrial protein-containing complex; part of mitochondrial matrix
